adrenergic receptor signaling pathway (GO:0071875)
Rattus norvegicus, miEAA, GO Annotations indirect mature

microRNAs (1):
rno-miR-30e-5p
